Organism: Caenorhabditis elegans
Source: WormEnrichr library Anatomic Associations WormBase 2018
Set type: genes associated with an anatomical structure

Genes (394):
ser-1, arf-1, F23H11.5, atg-13, akt-1, R05G6.10, hst-3.1, avr-15, ace-1, nas-28, nucb-1, goa-1, mboa-6, peb-1, ifb-1, unc-94, drr-2, dyb-1, ant-1.2, sti-1, rsu-1, gpa-9, R09A8.5, chup-1, ced-1,
kcc-1, tni-4, abts-1, fre-1, yap-1, D2096.6, exp-2, clh-6, sup-37, rab-14, ifa-1, fli-1, aak-2, hgap-2, gtl-2, ace-4, ppk-3, anmt-2, nhr-154, unc-103, C01B10.3, pfd-3, cyp-33E2, mkk-4, ncx-8,
epg-3, igcm-1, nkb-1, gcy-11, cwn-2, gar-3, daf-12, tag-120, ser-2, pxl-1, pha-2, sma-6, cfi-1, inx-6, inx-10, csk-1, fcho-1, scpl-1, ergi-3, daf-5, flp-5, set-18, pqn-35, gop-1, kqt-1,
lam-3, inx-9, atg-16.2, ags-3, drp-1, mif-3, pfd-1, cca-1, ref-1, nas-19, frpr-4, rsbp-1, cdr-4, W05B10.4, sph-1, uig-1, unc-23, gcy-35, nemp-1, Y105E8A.14, jph-1, ctl-3, ubc-25, daf-15, eva-1,
inx-3, gap-2, xbx-6, sulp-7, fdgt-1, gnrr-1, ver-3, tat-3, hsp-16.41, unc-89, dyn-1, crt-1, C41D11.3, tag-250, rgs-2, sca-1, ketn-1, rab-6.2, asd-2, unc-129, sel-7, acs-4, inx-2, tcl-2, aqp-8,
K05B2.2, pfd-5, dpy-22, anoh-1, vps-22, glc-1, lat-1, ncx-10, clec-78, F41C3.8, F08G12.1, tig-2, alp-1, mlc-2, ooc-5, nlp-8, selt-1.1, ceh-34, aakb-1, spsb-1, vps-36, arf-6, ilcr-2, ace-3, mrpl-44,
pax-1, phf-5, smp-2, kin-14, cyld-1, tpk-1, gsa-1, tsct-1, K08D12.3, idpb-1, pudl-2, mir-1, nas-23, anmt-3, unc-27, F54C9.7, inx-8, tbx-2, lev-11, egl-19, pac-1, nlr-1, mboa-7, ace-2, dre-1,
gly-11, islo-1, sms-1, let-60, gly-2, lis-1, hen-1, smf-1, epg-5, zipt-17, dbl-1, nas-6, madf-11, angl-1, spp-7, rpl-10L, sma-1, nas-3, epg-9, gpb-2, nhr-22, smim-14, pcbd-1, exc-4, trak-1,
prdx-2, inx-11, ife-4, grl-11, mtm-1, cpi-2, nhr-40, unc-15, pak-1, mnk-1, eat-16, djr-1.2, inx-14, ncs-1, rep-1, sea-2, oxa-1, ddo-2, hlh-2, nra-4, hlh-29, bath-42, K07F5.16, mig-18, abu-11,
trxr-1, rga-3, ric-3, lit-1, unc-87, tbc-2, aakg-3, ZK792.7, exc-5, abu-6, pkn-1, akt-2, ceh-24, tag-123, num-1, des-2, ncx-2, nra-2, dlc-2, oga-1, bbln-1, eat-17, nas-7, fntb-1, pash-1,
acs-2, tomm-40, elo-2, elt-4, src-2, lin-42, nlp-3, kin-18, cbs-1, tomm-70, lst-1, dig-1, myo-2, inx-20, srab-4, gem-1, bicd-1, aff-1, gpr-158, npr-15, F09G2.2, chn-1, daf-28, sft-4, D2007.1,
itr-1, cct-2, asps-1, puf-8, nas-1, vps-25, eat-20, pqn-57, ceh-22, ilys-2, T12D8.9, nhx-5, miro-1, C01G6.4, abu-5, epg-8, unc-17, fhod-1, Y47D3A.14, lsy-22, nkat-3, egl-44, C33A11.2, lim-8, unc-51,
hut-1, pfd-6, amx-2, abu-14, kin-29, nud-2, dylt-3, hsp-90, lgc-46, acr-7, glc-2, unc-68, eat-5, nhx-8, igcm-3, hmgr-1, M03D4.4, unc-96, tph-1, cua-1, vav-1, rig-1, inx-7, eat-2, gpa-12,
lim-9, mek-1, aex-2, atg-16.1, ucp-4, ilys-1, pink-1, T28B8.1, unc-32, pcm-1, pnc-1, egl-30, npr-22, chs-2, pud-3, nas-14, abu-15, cgt-1, pept-2, unc-22, nas-32, arf-5, rig-4, epg-7, inx-1,
C48B6.2, ctn-1, unc-73, cki-1, sdpn-1, ilys-3, sulp-3, nas-39, cpna-2, sap-49, nfi-1, nlp-15, unc-52, ceh-2, clp-1, srlf-3, myrf-1, gas-1, nfm-1, ufd-2, mlc-1, cdh-4, nas-15, zig-8, unc-45,
mvb-12, epg-4, F01F1.2, cct-7, trpa-1, sma-3, daf-7, obr-3, dys-1, unc-50, W06H8.6, cgt-3, ncr-1, efn-2, unc-36, adt-1, lagr-1, oig-4, frh-1

Set: pharyngeal muscle cell(WBbt:0005451)
